Organism: Mus musculus
Source: Alliance of Genome Resources disease annotations
Evidence codes: IEA electronic annotation

Associated genes (1):
- Opn1sw: implicated via orthology, IEA based on OPN1SW (Hsa)

Disease: blue color blindness
A color blindness that is characterized by a selective deficiency of blue vision, has material basis in autosomal dominant inheritance of a mutation in the OPN1SW gene and is associated with a deficiency or absence of blue-sensitive cone photoreceptor function.
Identifier: DOID:11661
Synonyms: blue colorblindness; CBT; COLORBLINDNESS, TRITAN; COLORBLINDNESS, TRITANOPIC; OPN1SW-RELATED CONDITION; tritan defect
Parent terms: is a autosomal dominant disease; is a color blindness
